Organism: Homo sapiens
Source: Orphanet rare diseases and associated genes

Associated genes (1):
- F7 (coagulation factor VII): disease-causing germline mutation(s)

Disease: Congenital factor VII deficiency
A rare, genetic, congenital vitamin K-dependant coagulation factor deficiency disorder characterized by decreased levels or absence of coagulation factor VII (FVII), resulting in bleeding diathesis of variable severity.
Identifier: ORPHA:327
Parent terms: is a Congenital vitamin K-dependent coagulation factors deficiency
